microRNA set: sarcomere organization (GO:0045214)
Species: Rattus norvegicus
Database: miEAA, GO Annotations indirect mature

microRNAs (7):
rno-miR-124-3p, rno-miR-133a-5p, rno-miR-21-5p, rno-miR-293-5p, rno-miR-29b-3p, rno-miR-29c-3p, rno-miR-338-3p
